Helicosporidium sp. ex Simulium jonesi: curated Gene Ontology annotations
Source: UniProt-GOA
Evidence codes: ISS sequence or structural similarity

5'-3' RNA polymerase activity (molecular function, GO:0034062)
- rpoC2 (DNA-directed RNA polymerase subunit beta''): enables, ISS
- rpoC1 (DNA-directed RNA polymerase subunit beta'): enables, ISS
